Organism: Aspergillus nidulans FGSC A4
Source: Gene Ontology annotations
Aspect: biological process
Evidence codes: IMP mutant phenotype

Genes annotated directly (3):
- easB: involved in, IMP PMID:18559263
- easD: acts upstream of or within, IMP PMID:18559263
- easC: acts upstream of or within, IMP PMID:18559263

GO term: emericellamide A biosynthetic process
The chemical reactions and pathways resulting in the formation of emericellamide A.
Identifier: GO:1900617
Synonyms: emericellamide A anabolism; emericellamide A biosynthesis; emericellamide A formation; emericellamide A synthesis
Parent terms: is a emericellamide biosynthetic process
